PDR1 (drug-responsive transcription factor PDR1) (part 2 of 2)
Saccharomyces cerevisiae, TFLink, small- and large-scale evidence

Targets, continued:
RPL41B, YCK1, IML2, PUP3, CGR1, SHE10, DIM1, RPL33A, FMP48, GTS1, MRD1, FAB1, YSC84, HIS5, GIC2, TY1A-H, ECT1, ERG25, EHD3, MED2, TY1A-LR3, SMC2, ART10, NMA1, SRP21,
ARA2, PRM9, MSF1, MET2, TY4B-P, TY1B-ER2, MIS1, MAK21, PAU16, BCH1, WHI5, YIF1, SEC7, HRD1, ACL4, UBP10, THI72, NOG1, MRP2, YIP5, YEH2, THI7, MCH4, DNL4, HOM3,
ZUO1, RPS14B, PPZ1, ERP1, REB1, RMR1, TY2B-LR1, COS9, STE24, XBP1, DHH1, TFC8, SEC66, MSN4, CYS4, HSE1, MRP49, YIP3, SEC24, STE2, TWF1, BUD17, COS6, FIG4, RRG7,
HRI1, FRE5, PDX1, HBN1, RPS0A, PDR17, IWR1, SPO11, CSM3, RBG1, AAD15, PGC1, TY1A-MR2, TEX1, RIM21, ARC40, ESA1, IRC5, SCY1, TPO5, LEU9, VAC14, AIM14, BBP1, NOP1,
YHM2, ALE1, HXT14, LIN1, THS1, SPE2, FLO5, TGL1, CAN1, STS1, MRP21, SRP54, BLM10, GGA1, VPS29, RCO1, PET112, KTI12, GEP5, MSS4, AAT1, CMC1, KAP95, SHM2, SDH8,
CAC2, ARP2, HSP30, NOC2, ISF1, APL6, TMA17, CSH1, THI80, FCY22, SED4, MSM1, MIC27, CCT2, MAL33, RAV2, GLY1, SOH1, TY1A-ER1, RAT1, ERG4, SEC23, ETR1, AI1, DYS1,
ATP14, PGS1, ADK1, TY2A-OR1, ERG13, TAD3, NAT5, SMI1, MRPL27, SKP2, BYE1, EMC1, SPT7, PRP4, MAP1, SUL2, FMC1, AVO1, MHT1, ERG3, ASK10, TSA2, IRC13, RRP45, MSE1,
LCD1, ECM14, TOM20, RRP43, MAM1, RPA190, JLP2, MCM2, OXA1, RPL43B, FUN19, PDC1, ATG31, CYB2, TVP38, TGL5, MMS22, NUG1, MIG1, PSR2, UFE1, AGP1, RAD1, KES1, FCP1,
VMA11, GEM1, ATG40, APL5, COX12, VPS21, ERT1, SSZ1, AIM17, YVC1, STB4, ECO1, IDP2, MRX11, FMP42, APE1, ECI1, SFG1, LRO1, ARO2, BNA3, RPS12, PEX13, CLB2, DPM1,
SWI4, SUM1, YPT10, AIM20, THR1, TMA22, RPL14B, UTP8, SPO73, HEM4, YND1, LYS20, YPT35, GDH2, REX4, COX6, TAM41, TIM50, DBP8, SEC22, PFK1, PRE2, SPT23, CAT2, IMP3,
GPP2, VPS71, ATP1, AEP1, CDC40, KTI11, BRO1, EMW1, RAD17, PAP1, VTS1, PRP19, ALD6, PRM7, BSD2, YRF1-5, OYE2, HSP42, CDC24, ERP6, SWD3, RIB2, NOP10, CWC15, EFM4,
PPX1, CTR1, NMD4, SPC110, HOS2, MIF2, YPT1, HIS1, ATG17, EFM5, DSF1, GOT1, MRS1, MYO1, GIP4, RRP36, MGM1, GLG1, HEH2, RPS11A, AIM41, ARR3, AIM21, YPT32, GDH3,
MIC19, LIP2, ERG11, TVP18, PAU23, LCL2, PTP3, COX4, MSN1, ASP1, IES6, MBR1, ATG8, NHX1, FIG1, TRF5, DMC1, RPS16B, MTC2, YAP5, VPS68, SNX41, SSL2, GET4, HXT3,
ALG13, ENA2, PAU9, CKB2, CLG1, GTT1, MEP2, HOC1, CTK3, SAC3, SNF5, RAM2, PIP2, NUP159, XRS2, DCS2, TCM62, HXT9, MMR1, SEC31, ARC19, APS3, CTT1, SPG3, RAX2,
PMT2, NOP56, PEX25, RED1, MNN9, MRPL7, RPL26B, LYS12, MSB3, VMR1, NEJ1, ECM34, GAL2, SEC21, VMA16, NCE102, RRP14, RAD7, BAT1, HXT4, PRE1, CEX1, MEU1, ATG5, FTR1,
SUB2, RRN3, RGA2, SNZ2, FSH1, TCB2, ATR1, UBP6, TOM71, LAM4, MLC1, VMA1, TY2A-OR2, OTU1, TUS1, MRPL25, DYN1, FIT3, TIF4631, ERG20, LAT1, AIM46, SUA5, DRE2, YAP1,
POL5, CRG1, AIM39, ICL2, PDR3, RKM4, CHS7, IZH3, SSO1, DDR2, BRX1, BIO4, MRPL39, PAU21, COS7, IRC15, VPS3, RPL22A, MDY2, DRS1, RPD3, HXT11, PTC5, GDE1, KEL3,
SRN2, WSC4, HRQ1, BUD31, SSB1, RPL36A, CUE4, DCP2, URA7, AKR1, KTR6, NAB6, UTP13, PBP1, ATP15, BIO3, ALK1, FRT2, TPA1, RPS7A, NUP170, MRPL20, KIN4, IBA57, ULI1,
VPS8, PET18, CAD1, FMP33, SMT3, MPC3, YPK3, RPL16B, SHR3, PAU12, GRX7, SBE22, NOP19, SNT309, RER1, PUT1, URN1, GIC1, DAL3, APD1, MGR2, RPP2A, CUP1-2, MYO5, DLS1,
SCD5, TPS1, MUP3, VPS52, FMP27, TY1A-ML2, MMT1, ERG8, TAZ1, UME1, YTA12, VPS45, NHP10, RTC6, GUT2, SCM4, MMS1, ARN2, SGF73, SAH1, IXR1, MSC1, PDR15, CMP2, NHP2,
IGO1, SNU56, BUD3, PNT1, SCS22, CFD1, YOP1, GAL1, FMP46, GPB1, DIB1, ZWF1, KIC1, ERG27, MDM35, POP7, VAS1, RPB10, SDH2, SPO23, POG1, AMS1, IRC6, EMI2, RQC2,
ALD5, RPS24A, SRV2, ROT1, IOC2, COQ11, MGR3, ATP7, ERG10, LCB5, DYN2, STP4, RFS1, HST3, SEC17, RTS2, DUN1, CSR2, QCR8, GPI10, PLC1, AIM9, RPN4, RPT3, MLP1,
TRS23, MET32, MRPL3, EAP1, COA3, FSF1, ATG3, GPA2, PRP40, RRP17, ARO9, IRC24, SKM1, PKH1, CUE2, TOM6, ARX1, RAD4, IDH2, TRS65, TUB3, SPO21, YAP6, SKG1, RFC5,
CIN2, SNA4, FIT1, ELP4, IPK1, MIC12, CCT3, ECM4, RPB9, SLI15, SOD2, SIZ1, SNT2, TRM9, XRN1, VPS20, SEO1, FUM1, POA1, TRK1, HMT1, OLE1, TRE1, YRF1-3, LST7,
TRX3, RDI1, TRM8, SAD1, DGK1, ERG5, PHO8, DPH6, CCC2, RNR4, RTG1, SOL3, GPI14, POP1, PUP1, GUS1, RPL1B, AXL2, TY1B-ML1, SPT6, SSB2, POL4, RPS0B, MPT5, CSC1,
SLM5, IES5, LDB19, ESF2, LSM2, COT1, SSF2, GCD11, TAF13, MRX7, BDS1, RAI1, VMA7, RIB7, SBP1, SRB2, AIM33, MAD2, ECM7, TPC1, RVB2, GPT2, PIC2, APE3, PGI1,
HIP1, GIP1, SSE2, TOM22, YHK8, AGE1, SHG1, IFA38, MPS3, ELO3, ASI2, TRM2, MAK10, ATG38, MRX1, TY1A-LR4, COR1, SDS3, SPT5, ARD1, DOG1, RPC82, NOT5, HGH1, PIS1,
ESL2, ALG14, TFG2, CCS1, CAR1, YOR1, COF1, EMC3, DNF1, HXT10, ARL3, DCW1, SRB6, NRT1, MNE1, OPI3, PEX22, RPS2, CPD1, STU1, FAA3, CDC34, SUI3, TOA2, REA1,
IST3, TOM1, CDC1, RTG2, MCD4, SPT20, ARN1, RAD24, ARC1, RPL11B, AIM18, CDC33, BCS1, HVG1, KAE1, SSH4, ILV1, MET6, RPL41A, BCY1, VBA1, YLF2, HXK2, TAT1, MTC7,
RFC4, COQ4, SKI3, MUM2, FBA1, SSS1, AGC1, SCM3, UTH1, SLX4, VAM3, GIS1, ATG21, PRM4, IFM1, VPS62, BRE5, RDS3, SLX1, FRE1, PSR1, APM2, FSH3, SIA1, TY1A-PR2,
PBY1, PHO11, ORM2, HAT1, HMRA2, CNA1, BUD13, PTC4, STB3, STB6, RNH70, CDH1, DSE2, DOG2, PPG1, PMA1, RRS1, VMA6, ACB1, ATP2, TSR4, VID22, TOM40, TRM82, SNX3,
LYS1, MDL2, CWH43, COQ3, PDR8, HIF1, NUP116, PEP7, REH1, ACO2, CBP2, THI21, SNF2, SKP1, ZAP1, SEC16, COG4, YNK1, ROX1, GIS3, TY1B-DR6, ENO1, YTM1, HUB1, TY3B-I,
DBP3, UBC7, SRB7, ADP1, PRP46, UTP5, CYC2, PSP1, MRPL4, KIN28, BER1, RAD52, DUG1, ARB1, TY1A-PL, SEC18, PHO3, TMA7, NDD1, PCS60, ARI1, AAD6, KIN3, GAD1, PEP4,
RSA1, TFG1, COS3, CTR86, PBI2, SEN1, ENT2, UBP3, ERG7, RPL25, PSY2, OPT1, TDH3, RMP1, RPL17B, FPR3, YHP1, RPL38, MTC4, ASI3, PRM1, TY1A-DR4, NCP1, ARF2, CPR5,
MNR2, CTF3, RSM26, IVY1, RFU1, EGT2, DDR48, HSF1, KSS1, VOA1, AIM7, PAC1, YEA6, YPS5, DOT6, MKK1, KEI1, TY1A-OR, MCD1, PRE8, PTH1, SIN4, GIS2, NMA111, CDC20,
FRE4, RPB3, NUT2, SAP4, VPS72, CCP1, ARV1, RRG9, TDA8, SWT1, RAP1, GAR1, CYC3, PAM1, UPS3, DOC1, PHM8, TKL2, FHL1, COX8, IZH1, SGF11, RDR1, MMT2, MET18,
PGK1, HRT3, BUD14, RPL27B, SIF2, ATE1, RPS19A, BMH2, TY2A-LR1, YKE4, PRI1, PET9, GDI1, RIB1, STT3, CSF1, IRC21, NMT1, TMA16, TIP41, SIP5, MGS1, MEF1, LSM1, POM33,
TFC1, NSE5, HXT6, HSH49, AIP1, NTH2, RPS10B, OSW2, TOS1, PRO3, PHO5, DUR1, SGT2, MSH3, RPB8, RBK1, ARP7, HAT2, ULA1, ENA5, MFM1, NAM8, HMF1, MRL1, SKN1,
UGA4, PEX32, RRN6, IRC22, STO1, RMD5, ILS1, SOK1, SPL2, SPC1, HSL7, CRF1, CWC23, EMP65, ARG80, MLH3, PBA1, ATG2, PRE10, CSG2, URC2, PDH1, TMN2, UBA1, TIP1,
CSR1, AKL1, MDM34, PTK2, AGP2, TAH1, DSD1, VPS30, TMA19, BIT61, MYO4, MMP1, MTC3, RPA49, MRF1, AIM32, KIP1, SER2, SPO12, COB, TDP1, KRI1, CLF1, CDC123, SPO16,
FLC3, GPM1, CIR2, TGL4, KIN2, PAU4, ATP4, OCH1, TY1A-ML1, HPA2, PRS3, NET1, TFB2, SDC1, SAM4, ENP2, SSO2, DBP1, PPE1, SUT2, KAR2, MRPS5, COG2, RIM101, FEN2,
APM1, ERG24, PZF1, PER33, SHE4, ADK2, GTF1, MFA1, BLS1, BAP3, CDC31, SAP190, PSO2, YEH1, SGE1, WTM1, DCR2, VBA3, HTD2, TIF4632, TIR1, SCP160, SGS1, COS4, YLH47,
PWP2, PEX10, JHD1, PST1, RRP6, MDM12, NBP1, CAP1, CDC23, NUD1, BOP2, SPE3, GPM2, VAM7, SPR1, PUT2, ERG28, VPS73, CCA1, PRY1, RGD2, GPI1, HSP26, MRM1, DER1,
SFL1, NUR1, RTA1, MNP1, OST1, GRX5, IML3, RIM8, LSB1, AIF1, NIT3, PEX19, CIN5, GEF1, PIR1, RAD10, ARG81, RPL40A, GRS1, ELO2, VIP1, TY1B-DR1, RPS4B, MOD5, ATG33,
FRS2, LTP1, ACH1, IPT1, COQ5, ACC1, CHK1, ATG13, OST6, BMS1, NIP100, VPS9, HAP2, CDC37, LEE1, SNZ3, GGC1, SSU1, PPT1, REV7, PAM18, IMG2, AIM25, LPX1, ENO2,
NSR1, SCC2, CKI1, BCK2, RPL20A, TIM11, SYC1, SNA3, SND3, KAR1, DBP6, MRPS16, SRP102, PEX8, FLO1, MTO1, NDC1, HSP12, ALK2, MBF1, AZR1, REX3, ECM2, ENP1, YPS3,
TRM12, PPM1, AHA1, SPC3, TMT1, TY3A-G, IST1, TY1A-NL2, STE50, CTR2, ITC1, RNR1, UBA4, YAP7, SAC1, PRP9, RTF1, UBP16, FLO11, PRP18, SEC28, SPC25, PTH2, PIN4, RPS1A,
MSA1, ALG1, CBP4, CYC1, TCB1, PMI40, CPA1, CRZ1, SFA1, EGD2, CBR1, CSI2, ENA1, NIP7, TAF5, NOP4, DIN7, RET3, UBC13, RPO21, SHS1, TY2A-GR2, TYE7, MTQ2, PWP1,
RIF1, CTF18, MPP6, HOS4, TRM112, ALO1, GIP2, CDC25, HOS3, TOS4, RRP7, GPI17, CAF40, SGT1, SIT4, TY2B-OR2, SER1, BTT1, SND1, GAL10, STR2, HTA1, TIM12, IRC3, ATH1,
TOF2, SME1, EXG1, MEP3, NAS2, ARH1, AIM29, TRS120, PSH1, IES4, STI1, ARL1, GMC1, PDR16, LHS1, RPL10, ARK1, TFC4, ALG9, COX7, MIR1, ESS1, SOV1, TAP42, RPM2,
BSC1, CBF5, CHA1, FAR8, ERG2, ISM1, SST2, NGG1, CDC39, YJU3, PFA5, GCN4, YIA6, AIM3, MIH1, PTA1, SFI1, RPS23B, HMG2, RPL13B, OPY1, LEO1, SPS1, HKR1, SKS1,
HNM1, RPC37, MET4, FPK1, ORC5, FOL3, MED1, FIS1, TAF9, SLC1, RSC58, MOB2, VPS51, SAP1, SNO2, SPH1, SMP1, RPL2A, AVT1, PCL8, SDL1, HEM1, ARF3, HSC82, SUB1,
RPS17B, SWP82, SNF1, PIG1, PFS2, GPD1, RPF1, YCK2, SOR1, MAD3, MCM16, TFA2, ARO10, PUS7, NDJ1, CBT1, GYP5, SMY1, CTI6, AUS1, MATALPHA1, SNO1, HXT7, SCW4, TY1B-JR2,
BRN1, MSL5, ICL1, ARR2, RAS1, TY1A-JR2, MIX23, VPS75, FHN1, RPL4B, SSK2, CYR1, TY1B-JR1, CNS1, SHE1, CPR4, TY1A-BR, CHS3, CNL1, SHE9, CKA1, TMA108, CUP1-1, INA22, KTR3,
GUK1, ATG36, TY1B-DR3, LAG1, RPS18A, NPY1, TAF6, RFA3, PTC7, RPS24B, DST1, BUD9, UGA1, SYG1, RFX1, CSE2, HMS2, MIC26, SLX9, VBA2, PXA1, GRX2, CLB4, RPL39, MRPL37,
TY1A-OL, TOS2, BNA6, SSQ1, RPS22B, YPQ1, ATG26, SVP26, SOF1, CHS2, NOB1, CEG1, RHO2, SLM3, VPH1, FMP10, LAP2, GPX1, SRL3, SAK1, BUR2, HOM6, ADE17, HST1, SAT4,
UPF3, CKS1, RFM1, VPS54, URA6, POL3, CRR1, PDI1, YET1, FAS2, SPP382, ARE1, RTC4, MNN5, NOP16, FDC1, KEL1, BRR2, BUD2, BUD32, SCS2, RPS21B, UBS1, RPS27A, CHS1,
FIT2, BTS1, FMO1, BCD1, BZZ1, MTR10, NSE1, SSC1, VHT1, POT1, HMG1, CLC1, SDA1, RIX1, YSP3, PRS2, RTT10, FUR1, TSR3, SWC5, YPT7, COX14, RPS19B, TOA1, PRP5,
DDP1, SPO19, RPL24B, OSW7, SHQ1, ASN1, COG7, ELF1, CBF2, HFD1, OPI1, ATG9, DED1, AIR1, MHP1, PAT1, ADY2, UTR5, RPL11A, YCG1, EFM6, TFC7, BGL2, SCO2, YEA4,
INM1, BUD28, SCH9, TAL1, TDA10, APC5, AMA1, TAX4, PRP22, VBA4, SEC8, ELC1, IKI3, CIT3, MPD2, TSR1, GLK1, KAR9, GRH1, FMP52, PRP39, BBC1, OM45, CMS1, GTT2,
MGA2, CPT1, TPM1, VID24, PST2, SWM2, HMLALPHA2, TRP1, ERG26, TCO89, RCK2, RHO3, ZRC1, SAS4, SPC24, PAU3, WWM1, UMP1, ALG12, HOF1, DAL81, UTP7, HRD3, GOR1, SSL1,
ATG19, LPD1, CDC21, ENV9, TAF8, ADH7, MKT1, RPB7, RPS28A, AFG1, DAD4, CDC19, TY1B-NL2, SUP35, AUA1, UBI4, COX5A, OSH3, MCM21, YGK3, FRM2, PMR1, IMP2, MPC54, NAN1,
VMA3, XKS1, RPS1B, CCW12, PKP2, GPX2, AHC1, MDM31, RPL20B, RPT6, PTC6, VMA13, ECM25, HSL1, BIK1, PEX3, CDD1, SMY2, PKC1, ZTA1, DTD1, GPD2, HXT12, ALR1, MOH1,
RFA2, PRP6, PCD1, BOR1, ASP3-3, HAC1, HSP31, SPR6, NRG1, ARG1, APQ12, SFC1, SMK1, AGE2, NMD3, GRS2, NIC96, LAC1, CYB5, OST2, USV1, SAW1, ICT1, CDC60, YAT2,
FRE3, MID2, CBS2, GYP8, YRR1, ATO3, LSB5, SDH6, KEX2, RPS6A, GLC3, CCC1, POL31, KRE29, RSC30, DIT1, MDM38, FUR4, MRPL17, POF1, UNG1, CLB5, CYT2, PEX30, NPT1,
PML39, EPL1, TY2B-F, YRF1-6, STE20, LTE1, RQC1, HIS6, SNU66, RSC9, SAE2, LCL3, YNG1, VHR1, DIG2, ITT1, SLY1, PRP31, ILV6, ACM1, SND2, TNA1, SNL1, RSM27, PRC1,
ROG3, CDC27, SPG5, POM34, CST6, OAC1, PKP1, UTR2, DPB2, SLK19, YPS6, COG3, SMX3, BOL1, RRT7, DAD3, IKS1, CRC1, DBP5, GNP1, NPC2, BUL2, STP2, MAL13, ALD2,
SUP45, TY1A-GR2, SFK1, AI2, ARG8, RRP12, SDH3, VIK1, IMH1, RKM5, FAA1, SAM2, SSD1, RLM1, RBA50, VRG4, RIB3, ZPS1, KRR1, NKP2, GAS1, PUG1, LSC2, POP6, AAD14,
KIN82, PRP28, GCN5, SKG3, PET122, NUP145, TFC6, PEX14, NUP157, GMH1, PEP12, YDJ1, ECM3, TFC3, FET5, SCW11, MTC6, HCR1, OMA1, CYC8, UBC1, FEX1, MTR3, REI1, RPL42B,
NDL1, POP5, TLD1, NMA2, NUP2, MLH2, MSC2, BMT6, FMP45, RAD2, HEL2, HNT2, MIX14, YAR1, SPO24, NUP100, LSM5, SEA4, RPS21A, MCX1, PAF1, MVB12, SEG1, DDI3, CWP1,
TPK3, HXT15, MAK32, CLN3, RPP1B, ACE2, PPZ2, PFK2, MNS1, ERR2, RRP4, PNC1, PDE1, EMC4, NIT1, EDC2, SNC1, GRX4, SRB5, QDR2, FAR7, BPL1, ATG18, GSC2, ATP16,
ICE2, SRB4, RAD30, TRM5, ATG14, SSY1, CCW14, ALG3, NOT3, RPS10A, EMP46, YPQ2, RPP2B, SPC105, MPH1, CKB1, RPS25B, TAD1, ROG1, SUI1, RPL4A, ESL1, RDH54, GCS1, STR3,
ANT1, NSE3, PAD1, PNS1, RNA14, ATG32, PHO84, HRR25, GCG1, SQS1, ULP2, OCT1, HTB1, CWC22, NIF3, BOI1, CSE4, HTL1, BCP1, APL3, NHP6B, CFT2, RPC40, SSP120, ELO1,
JLP1, NEM1, ENT1, GCY1, FTH1, CUS1, TUM1, MRX4, CCT5, SYH1, TAF2, CHL4, YAT1, NBA1, CIT1, GVP36, MOT2, PEX27, PAU13, INP51, IMD2, OLA1, RAD53, MEH1, SWI1,
CLB1, NUP60, AFI1, RRF1, DBF2, BUD8, LEA1, SFH5, ESC8, ABZ1, MTR2, COA4, PAP2, FAT1, SYN8, CCT7, EUG1, THP2, RPL37B, CLN2, RPL22B, PFA3, VPS35, NGL3, BUD7,
ASP3-4, DBP10, TY4B-H, RPS26A, UIP3, URA1, RPL6A, RMT2, DEP1, INO80, UTP18, ECM8, TFS1, PUT3, SIP2, MATALPHA2, RPL19B, ATP10, ESF1, AHP1, PLP1, MUK1, RPL1A, SHM1, VTC1,
ERV41, TY1A-DR3, BIO2, TIM10, GIN4, RPI1, YRF1-8, IES1, HOT13, ADE8, STE23, PAL1, MRX12, PAB1, MMF1, UBX2, SUR1, SPS18, RPL7A, APA1, RCN2, MIT1, RPL37A, SPS100, SPO7,
CTR9, CLP1, ODC1, RPC10, RRM3, UTP11, ASE1, IMD1, PHO80, PET127, AGA1, TOS6, ASP3-1, RRT6, RPL12B, GPN2, SHC1, SAP155, TY2B-OR1, CTP1, VPS17, TRS20, YPP1, HCS1, GPI11,
FRE7, MTG2, QDR1, COG5, DEF1, PRS4, USA1, MPD1, ROX3, YEL1, SLM4, RAD27, SLD3, RCL1, SYM1, AYT1, MSC7, KRE1, NNK1, HDA3, ELG1, SNF8, ADR1, MDM36, MSW1,
TFB1, RRT1, MCH5, THI74, GFD1, MMM1, FLO9, SRP101, MAC1, YML6, RPC34, HNT1, BUD16, NHA1, RPC25, TY1B-DR4, DBP2, RRI2, TPI1, RRB1, MDH3, BET3, YSH1, FAU1, TPK1,
RNQ1, APC2, PUS5, TEA1, TY1B-PR3, HSP32, PRE4, RPS25A, PYC2, PMP3, ATG11, TIR4, SIL1, DPH1, YPT52, GAS4, COX18, ALY2, STD1, APT1, BUB2, PCP1, VAM6, RTS1, RPN5,
MID1, IMP2', PLP2, CET1, RTC1, XDJ1, RNA15, QCR2, MF(ALPHA)2, RPL30, UTP9, MSH5, FCY1, VMA22, SEN15, AI5_ALPHA, CCH1, SSA4, TRP5, OKP1, SEC27, EMP47, RPL15A, ALG8, PAN2,
YDC1, MMS2, TPS3, DAT1, BIT2, EFB1, NUT1, AIM45, BSP1, MSR1, APT2, LDH1, MSB2, RSM22, GEP3, DIT2, UPC2, RIM4, HTA2, ATG34, MET16, MET30, SMC6, SGV1, AIM10,
KAP114, AFT2, URH1, ERG6, RPL40B, ECM27, GAT1, CDC42, MYO3, LYP1, TEM1, RPL24A, YKT6, MRS2, RPH1, OXR1, RDL1, YAP1802, IFH1, PHA2, TRP4, CSI1, FUB1, NOP53, SWC3,
LCB3, GAL83, YRB30, CEM1, MEX67, RPL9B, TOD6, SNP1, MNT2, PRS1, HBS1, RDS2, NAB3, PPS1, SRO7, CUL3, GET1, RPL8B, NAP1, NDT80, TSA1, FCF1, CDC26, CDC4, SDS24,
RAD5, HAL9, ACP1, SPI1, SFP1, MCM1, HOM2, HUA1, MZM1, SPT8, OPY2, NUP42, SWH1, RPO26, CPA2, YPD1, ADE16, USB1, PTI1, VHR2, CNN1, VMA10, COS1, PAU5, CAB1,
SRT1, TY1A-MR1, SLD7, NPP1, MSL1, YSC83, TOM7, CSE1, LSM12, VPS16, SEC3, NUP120, ORC6, VPS65, PCL5, POS5, PIB2, HRP1, TRR2, PFY1, BRR6, SMD2, USE1, MTH1, NCL1,
BDH1, HIS4, PMT4, MAM3, PCL6, STE4, HEM15, AMN1, KEX1, RUD3, SMF3, ZPR1, LRG1, RSM23, FIG2, SKO1, PDR10, CCW22, TAE1, YME1, ASN2, PLM2, RPL29, THI73, YMC2,
MIA40, INP54, HAL1, RTC3
